# regulation of osteoclast differentiation

Organism: Bos taurus
Source: Gene Ontology annotations
Aspect: biological process
Evidence codes: IBA biological aspect of ancestor; IEA electronic annotation; ISS sequence or structural similarity

Any process that modulates the frequency, rate or extent of osteoclast differentiation.

Genes annotated directly (5):
- CEBPB (CCAAT enhancer binding protein beta): involved in, IEA; ISS
- MTOR (mechanistic target of rapamycin kinase): involved in, IEA
- PRXL2A (peroxiredoxin like 2A): involved in, IEA
- TFE3 (transcription factor binding to IGHM enhancer 3): involved in, IEA
- UBASH3B (ubiquitin associated and SH3 domain containing B): involved in, IBA; IEA

Further genes annotated to more specific terms (26):
CCL3, DLK1, EEIG1, FBXW7, FSTL3, GPR137, GPR137B, GPR55, IFNG, IL12B, IL17A, IL23A, IL4, LRRC17, LTF, NOTCH2, OCSTAMP, POU4F1, POU4F2, PPP3CA, STAC2, TCTA, TMEM178A, TNFRSF11A, TNFSF11,
TRAF6

Identifier: GO:0045670
Parent terms: is a regulation of myeloid leukocyte differentiation
Regulates: regulates osteoclast differentiation
Child terms with annotated genes: negative regulation of osteoclast differentiation (12); positive regulation of osteoclast differentiation (14)
